Organism: Homo sapiens
Source: ChEA3 tissue library, lung
Content: genes co-expressed with the factor in samples of this tissue

Co-expressed genes (300):
PPP2CA, AC125232.1, DUSP10, GNA13, RAB9A, DEDD2, SLC71A1, RP11-61L23.2, TNIP2, GFI1, TIFA, HMCES, ORAI1, SIAH2, STK17A, CNBP, SMAP2, PPP3CC, RELB, RP11-651P23.4, LYSMD2, ADORA2A, DDX24, CHST7, SYTL3,
NSMCE3, PITPNC1, ZNF410, CDC42SE2, TERF2IP, CYTIP, FBXL15, EIF4EP2, HMGN4, CMTM3, PNRC1, TNFRSF1B, ARF6, UQCRFS1P1, CCSER2, ALKBH5, PTGER4, RNF113A, BTG1, UBQLN2, PRKCH, MAP2K3, RAB8B, DUSP2, ZNF317,
FBXL14, TAP1, FYN, ZFP1, UBC, RASSF5, PLCL2, SNAI3, UBE2D3, PIM2, SAP30, TOPORS, RLF, RP11-61N20.3, PDXP, NFKBIE, ARID5A, RP11-887P2.3, RHBDD2, CRKL, GPBP1, ZNF296, BMAL1, DUSP8P5, CNOT8,
EIF3FP3, CLPP, NFKB1, GTF2B, EOMES, RIPK2, HSPE1-MOB4, GSKIP, ZNF394, LTA, NR1D2, NFIL3, RHOH, RUNX3, IL2RG, PIM3, YRDC, PHF1, PIM1, CDC26, P2RY10, TBX21, CREM, GPKOW, PQBP1,
WTAP, IP6K1, RASGRP1, CDR2, DHRS13, ELL, ARL4C, KLHL21, DRG1, GS1-124K5.12, TRGV5P, DNAJB1, RNF10, SDHB, MAT2B, POMGNT2, GTF2E2, PLEKHF1, NRBF2, YTHDF2, ISOC1, BUB3, TFIP11, SUPV3L1, BTG3,
NFKBIA, KBTBD2, SNAPC2, PDE4A, RBM18, LCP1, BAK1, DEF6, LDHA, HNRNPH2, MTFP1, DGCR6L, RP11-572P18.1, CCDC117, RNF2, ID2, SLC15A4, TMEM38B, BLTP3B, RNF139, PPM1B, MAF1, HBP1, SLC61A1, TBCC,
ZNF821, KCNA3, PRKCQ, CLP1, TNFSF9, CCNH, TNFRSF18, RTCB, IL27RA, TMEM203, ABHD17B, PIK3IP1, PSMC1P1, BATF, LPXN, YARS1, KLHL28, DDX49, ATG3, TOMM20P2, TDP1, DAXX, JAK1, CD53, LRRC8C,
FRAT2, MRPL53P1, RP4-756H11.5, PPP1R16B, RIN3, PRDM1, MRPL10, SPCS2P4, C3orf38, CD96, P4HA1, LSM10, SLC25A38, PBX4, RP11-574F21.3, GTF3A, TRGC1, ERP44, S1PR4, BLOC1S4, CRTAM, NFU1, CCDC28A, CACYBP, STAT5A,
SMPD2, B4GALT3, HSPA6, TMEM183A, LPAR2, IL12RB2, DNAJB9, KLRC3, TREX1, SLC7A5P2, SURF1, RP11-23J18.1, AIP, ZNF622, NCR3, KBTBD4, SLBP, IL21R, RPL18AP3, HERPUD2, LITAF, RORA, FBXO33, NTMT1, ZC3HAV1,
HSF2, RASSF1, PLIN2, GYPC, ADPRM, CLEC2B, CSGALNACT2, TSSC4, PRELID1P1, TAF7, IGFLR1, MCUB, FTH1, NCBP2AS2, RNASEK, DDIT4, CLIC1, PARL, ELOF1, GOLGA7, ZNF671, ZNF654, HABP4, ARF1, CDK2AP2,
CORO7, RNF4, UBE2L6, DUS3L, CBFB, ISG20, PJA1, FOXO1, TSC22D3, HMGB2, BCL7B, COMMD5, TRBJ1-5, TIMM29, YWHAH, UBAP1, SLC2A3, HILPDA, TPI1, NOD2, SELPLG, TANK, HUS1, ABHD10, CBLL1,
NXT1, LL22NC03-80A10.6, PTGER2, MXI1, POLR1H, CD7, TRDC, GCHFR, ELMO2, TRGV9, ADA, NPM1P26, MKRN1, UBB, UBL7, KARS1, AMZ2, MICB, RPL5P25, CRY1, CYB561D2, SARAF, RSBN1, ASCC2, ELF1

Transcription factor: ZBTB2 (zinc finger and BTB domain containing 2)
